Relations of Homo sapiens OCM in curated interaction databases, through Pathway Commons

OCM interacts with CKMT1A (IntAct/BioGRID) [PMID 32296183]; CKMT1B (IntAct/BioGRID) [PMID 32296183]; GSR (HPRD) [PMID 2306116]; SDCBP (IntAct/BioGRID) [PMID 32296183]; UBE2A (BioGRID) [PMID 28031328]; WFDC1 (BioGRID) [PMID 33961781].